# positive regulation of chromatin organization

Organism: Macaca mulatta
Source: Gene Ontology annotations
Aspect: biological process
Evidence codes: IEA electronic annotation

Any process that activates or increases the frequency, rate or extent of chromatin organization.

Genes annotated directly (1):
- TAL1 (TAL bHLH transcription factor 1, erythroid differentiation factor): involved in, IEA

Further genes annotated to more specific terms (1):
- TPR (translocated promoter region, nuclear basket protein)

Identifier: GO:1905269
Synonyms: positive regulation of chromatin organisation; positive regulation of establishment or maintenance of chromatin architecture; up regulation of chromatin organisation; up regulation of chromatin organization; up regulation of establishment or maintenance of chromatin architecture; up-regulation of chromatin organisation
Parent terms: is a regulation of chromatin organization; is a positive regulation of chromosome organization
Regulates: positively regulates chromatin organization
Child terms with annotated genes: positive regulation of heterochromatin organization (1)
